Organism: Candidozyma auris
Source: Gene Ontology annotations
Aspect: molecular function
Evidence codes: IEA electronic annotation

Genes annotated directly: enables, IEA (4):
CJI97_000033, CJI97_001259, CJI97_001260, CJI97_005581

Further genes annotated to more specific terms (9):
CJI97_004350 CJI97_000834 CJI97_001368 B9J08_001344 B9J08_001297 CJI97_000827 CJI97_002039 CJI97_000818 B9J08_001345

GO term: phosphotransferase activity, phosphate group as acceptor
Catalysis of the transfer of a phosphorus-containing group from one compound (donor) to a phosphate group (acceptor).
Identifier: GO:0016776
Parent terms: is a transferase activity, transferring phosphorus-containing groups
Child terms with annotated genes: inositol hexakisphosphate kinase activity (1); diphosphoinositol pentakisphosphate kinase activity (1); nucleoside diphosphate kinase activity (3); phosphomethylpyrimidine kinase activity (1); deoxynucleoside phosphate kinase activity, ATP as phosphate donor (1); nucleoside monophosphate kinase activity (6)
